# TEAD4 (TEA domain transcription factor 4) (part 3 of 8)

Organism: Homo sapiens
Source: GTRD 20.06
Method: at least one ChIP-seq meta-cluster of the factor in the promoter, -1000 to +100 bp from the transcription start site

Bound genes, continued:
ENSG00000176752, ENSG00000176912, ENSG00000176933, ENSG00000177337, ENSG00000177738, ENSG00000177822, ENSG00000177855, ENSG00000178457, ENSG00000178636, ENSG00000178882, ENSG00000179038, ENSG00000179082, ENSG00000179101, ENSG00000179141, ENSG00000179997, ENSG00000180071, ENSG00000180385, ENSG00000181135, ENSG00000181222, ENSG00000181355, ENSG00000181741, ENSG00000182057, ENSG00000182257, ENSG00000182621, ENSG00000182722,
ENSG00000183055, ENSG00000183514, ENSG00000183674, ENSG00000183929, ENSG00000184220, ENSG00000184414, ENSG00000185041, ENSG00000185168, ENSG00000186184, ENSG00000186301, ENSG00000186369, ENSG00000186448, ENSG00000186493, ENSG00000186854, ENSG00000187534, ENSG00000188002, ENSG00000188185, ENSG00000188223, ENSG00000188280, ENSG00000188365, ENSG00000188459, ENSG00000196096, ENSG00000196114, ENSG00000196295, ENSG00000196605,
ENSG00000196741, ENSG00000196826, ENSG00000196951, ENSG00000197099, ENSG00000197182, ENSG00000197536, ENSG00000197582, ENSG00000197670, ENSG00000197912, ENSG00000197943, ENSG00000198106, ENSG00000198211, ENSG00000198948, ENSG00000199218, ENSG00000199927, ENSG00000200084, ENSG00000200867, ENSG00000200895, ENSG00000201533, ENSG00000201628, ENSG00000201912, ENSG00000202360, ENSG00000203321, ENSG00000203441, ENSG00000203497,
ENSG00000203546, ENSG00000203706, ENSG00000203709, ENSG00000203761, ENSG00000203804, ENSG00000204055, ENSG00000204060, ENSG00000204365, ENSG00000204422, ENSG00000204670, ENSG00000204685, ENSG00000204709, ENSG00000204860, ENSG00000204872, ENSG00000205018, ENSG00000205056, ENSG00000205464, ENSG00000205534, ENSG00000205579, ENSG00000205622, ENSG00000205625, ENSG00000205794, ENSG00000206120, ENSG00000206145, ENSG00000206168,
ENSG00000206417, ENSG00000206549, ENSG00000206828, ENSG00000212127, ENSG00000212717, ENSG00000212978, ENSG00000213025, ENSG00000213045, ENSG00000213160, ENSG00000213189, ENSG00000213204, ENSG00000213228, ENSG00000213297, ENSG00000213355, ENSG00000213486, ENSG00000213539, ENSG00000213560, ENSG00000213594, ENSG00000213740, ENSG00000213786, ENSG00000213790, ENSG00000213888, ENSG00000213904, ENSG00000213946, ENSG00000213999,
ENSG00000214111, ENSG00000214145, ENSG00000214189, ENSG00000214200, ENSG00000214265, ENSG00000214289, ENSG00000214301, ENSG00000214369, ENSG00000214433, ENSG00000214465, ENSG00000214559, ENSG00000214646, ENSG00000214759, ENSG00000214826, ENSG00000214853, ENSG00000214900, ENSG00000214999, ENSG00000215006, ENSG00000215067, ENSG00000215110, ENSG00000215146, ENSG00000215154, ENSG00000215156, ENSG00000215158, ENSG00000215237,
ENSG00000215296, ENSG00000215440, ENSG00000215447, ENSG00000215464, ENSG00000215467, ENSG00000215483, ENSG00000215838, ENSG00000215878, ENSG00000215900, ENSG00000215905, ENSG00000216621, ENSG00000216775, ENSG00000217078, ENSG00000217094, ENSG00000217372, ENSG00000217801, ENSG00000217824, ENSG00000217862, ENSG00000218180, ENSG00000218226, ENSG00000218313, ENSG00000218574, ENSG00000218586, ENSG00000218672, ENSG00000218772,
ENSG00000218792, ENSG00000218976, ENSG00000218996, ENSG00000219163, ENSG00000219491, ENSG00000219532, ENSG00000219797, ENSG00000219930, ENSG00000219993, ENSG00000220204, ENSG00000220412, ENSG00000220804, ENSG00000220831, ENSG00000220871, ENSG00000220960, ENSG00000221042, ENSG00000221514, ENSG00000221990, ENSG00000222515, ENSG00000222895, ENSG00000223353, ENSG00000223396, ENSG00000223398, ENSG00000223401, ENSG00000223436,
ENSG00000223458, ENSG00000223473, ENSG00000223475, ENSG00000223478, ENSG00000223485, ENSG00000223503, ENSG00000223508, ENSG00000223559, ENSG00000223586, ENSG00000223635, ENSG00000223650, ENSG00000223653, ENSG00000223669, ENSG00000223725, ENSG00000223734, ENSG00000223745, ENSG00000223768, ENSG00000223774, ENSG00000223782, ENSG00000223787, ENSG00000223791, ENSG00000223797, ENSG00000223799, ENSG00000223813, ENSG00000223843,
ENSG00000223866, ENSG00000223869, ENSG00000223884, ENSG00000223910, ENSG00000223965, ENSG00000224032, ENSG00000224040, ENSG00000224043, ENSG00000224063, ENSG00000224086, ENSG00000224093, ENSG00000224128, ENSG00000224157, ENSG00000224162, ENSG00000224167, ENSG00000224235, ENSG00000224260, ENSG00000224311, ENSG00000224321, ENSG00000224322, ENSG00000224334, ENSG00000224358, ENSG00000224361, ENSG00000224366, ENSG00000224367,
ENSG00000224412, ENSG00000224436, ENSG00000224459, ENSG00000224467, ENSG00000224490, ENSG00000224505, ENSG00000224579, ENSG00000224614, ENSG00000224647, ENSG00000224666, ENSG00000224669, ENSG00000224671, ENSG00000224689, ENSG00000224727, ENSG00000224786, ENSG00000224806, ENSG00000224816, ENSG00000224896, ENSG00000224897, ENSG00000224988, ENSG00000225039, ENSG00000225046, ENSG00000225067, ENSG00000225076, ENSG00000225078,
ENSG00000225122, ENSG00000225138, ENSG00000225170, ENSG00000225173, ENSG00000225194, ENSG00000225216, ENSG00000225238, ENSG00000225264, ENSG00000225302, ENSG00000225336, ENSG00000225365, ENSG00000225407, ENSG00000225416, ENSG00000225422, ENSG00000225442, ENSG00000225448, ENSG00000225506, ENSG00000225510, ENSG00000225511, ENSG00000225513, ENSG00000225640, ENSG00000225642, ENSG00000225650, ENSG00000225670, ENSG00000225719,
ENSG00000225720, ENSG00000225727, ENSG00000225741, ENSG00000225745, ENSG00000225760, ENSG00000225762, ENSG00000225774, ENSG00000225779, ENSG00000225795, ENSG00000225832, ENSG00000225857, ENSG00000225869, ENSG00000225879, ENSG00000225880, ENSG00000225885, ENSG00000225914, ENSG00000225931, ENSG00000225935, ENSG00000225969, ENSG00000225975, ENSG00000225979, ENSG00000225981, ENSG00000226054, ENSG00000226133, ENSG00000226193,
ENSG00000226200, ENSG00000226205, ENSG00000226212, ENSG00000226239, ENSG00000226242, ENSG00000226314, ENSG00000226330, ENSG00000226355, ENSG00000226386, ENSG00000226419, ENSG00000226435, ENSG00000226443, ENSG00000226445, ENSG00000226472, ENSG00000226515, ENSG00000226535, ENSG00000226570, ENSG00000226580, ENSG00000226604, ENSG00000226652, ENSG00000226659, ENSG00000226664, ENSG00000226747, ENSG00000226803, ENSG00000226819,
ENSG00000226822, ENSG00000226840, ENSG00000226843, ENSG00000226853, ENSG00000226856, ENSG00000226864, ENSG00000226900, ENSG00000226944, ENSG00000226954, ENSG00000226964, ENSG00000226965, ENSG00000227008, ENSG00000227014, ENSG00000227028, ENSG00000227036, ENSG00000227038, ENSG00000227072, ENSG00000227087, ENSG00000227110, ENSG00000227141, ENSG00000227203, ENSG00000227227, ENSG00000227241, ENSG00000227243, ENSG00000227245,
ENSG00000227248, ENSG00000227370, ENSG00000227398, ENSG00000227436, ENSG00000227482, ENSG00000227487, ENSG00000227492, ENSG00000227540, ENSG00000227543, ENSG00000227589, ENSG00000227615, ENSG00000227634, ENSG00000227671, ENSG00000227702, ENSG00000227706, ENSG00000227713, ENSG00000227722, ENSG00000227755, ENSG00000227775, ENSG00000227790, ENSG00000227799, ENSG00000227813, ENSG00000227832, ENSG00000227838, ENSG00000227854,
ENSG00000227873, ENSG00000227907, ENSG00000227910, ENSG00000227946, ENSG00000227959, ENSG00000228015, ENSG00000228043, ENSG00000228044, ENSG00000228065, ENSG00000228082, ENSG00000228111, ENSG00000228144, ENSG00000228169, ENSG00000228175, ENSG00000228201, ENSG00000228236, ENSG00000228242, ENSG00000228265, ENSG00000228274, ENSG00000228288, ENSG00000228293, ENSG00000228323, ENSG00000228327, ENSG00000228330, ENSG00000228340,
ENSG00000228350, ENSG00000228393, ENSG00000228432, ENSG00000228450, ENSG00000228466, ENSG00000228477, ENSG00000228481, ENSG00000228512, ENSG00000228612, ENSG00000228616, ENSG00000228624, ENSG00000228639, ENSG00000228667, ENSG00000228700, ENSG00000228737, ENSG00000228750, ENSG00000228782, ENSG00000228791, ENSG00000228801, ENSG00000228807, ENSG00000228835, ENSG00000228839, ENSG00000228903, ENSG00000228917, ENSG00000228918,
ENSG00000228928, ENSG00000228933, ENSG00000228952, ENSG00000228956, ENSG00000229046, ENSG00000229088, ENSG00000229106, ENSG00000229112, ENSG00000229143, ENSG00000229167, ENSG00000229204, ENSG00000229207, ENSG00000229228, ENSG00000229276, ENSG00000229291, ENSG00000229345, ENSG00000229357, ENSG00000229365, ENSG00000229386, ENSG00000229388, ENSG00000229473, ENSG00000229492, ENSG00000229497, ENSG00000229498, ENSG00000229530,
ENSG00000229539, ENSG00000229582, ENSG00000229595, ENSG00000229647, ENSG00000229652, ENSG00000229666, ENSG00000229693, ENSG00000229694, ENSG00000229703, ENSG00000229715, ENSG00000229751, ENSG00000229766, ENSG00000229815, ENSG00000229830, ENSG00000229840, ENSG00000229862, ENSG00000229878, ENSG00000229931, ENSG00000229947, ENSG00000229970, ENSG00000229989, ENSG00000229999, ENSG00000230021, ENSG00000230022, ENSG00000230024,
ENSG00000230030, ENSG00000230046, ENSG00000230061, ENSG00000230084, ENSG00000230091, ENSG00000230098, ENSG00000230119, ENSG00000230124, ENSG00000230138, ENSG00000230155, ENSG00000230165, ENSG00000230185, ENSG00000230201, ENSG00000230216, ENSG00000230237, ENSG00000230258, ENSG00000230295, ENSG00000230309, ENSG00000230310, ENSG00000230323, ENSG00000230337, ENSG00000230375, ENSG00000230385, ENSG00000230428, ENSG00000230434,
ENSG00000230438, ENSG00000230457, ENSG00000230515, ENSG00000230530, ENSG00000230551, ENSG00000230555, ENSG00000230562, ENSG00000230564, ENSG00000230570, ENSG00000230593, ENSG00000230612, ENSG00000230621, ENSG00000230630, ENSG00000230641, ENSG00000230647, ENSG00000230658, ENSG00000230695, ENSG00000230710, ENSG00000230731, ENSG00000230739, ENSG00000230832, ENSG00000230860, ENSG00000230866, ENSG00000230899, ENSG00000230910,
ENSG00000230918, ENSG00000230952, ENSG00000230992, ENSG00000231099, ENSG00000231154, ENSG00000231170, ENSG00000231188, ENSG00000231196, ENSG00000231207, ENSG00000231276, ENSG00000231294, ENSG00000231304, ENSG00000231364, ENSG00000231369, ENSG00000231441, ENSG00000231471, ENSG00000231513, ENSG00000231533, ENSG00000231547, ENSG00000231566, ENSG00000231622, ENSG00000231626, ENSG00000231648, ENSG00000231654, ENSG00000231703,
ENSG00000231711, ENSG00000231747, ENSG00000231770, ENSG00000231793, ENSG00000231802, ENSG00000231840, ENSG00000231841, ENSG00000231856, ENSG00000231881, ENSG00000231909, ENSG00000231920, ENSG00000231931, ENSG00000231933, ENSG00000231988, ENSG00000231991, ENSG00000232022, ENSG00000232044, ENSG00000232046, ENSG00000232057, ENSG00000232065, ENSG00000232098, ENSG00000232104, ENSG00000232115, ENSG00000232117, ENSG00000232118,
ENSG00000232202, ENSG00000232212, ENSG00000232238, ENSG00000232240, ENSG00000232298, ENSG00000232352, ENSG00000232354, ENSG00000232362, ENSG00000232412, ENSG00000232422, ENSG00000232455, ENSG00000232480, ENSG00000232504, ENSG00000232546, ENSG00000232608, ENSG00000232624, ENSG00000232627, ENSG00000232663, ENSG00000232696, ENSG00000232709, ENSG00000232756, ENSG00000232787, ENSG00000232788, ENSG00000232807, ENSG00000232848,
ENSG00000232874, ENSG00000232879, ENSG00000232909, ENSG00000232912, ENSG00000232947, ENSG00000232983, ENSG00000233008, ENSG00000233037, ENSG00000233058, ENSG00000233098, ENSG00000233117, ENSG00000233124, ENSG00000233190, ENSG00000233211, ENSG00000233225, ENSG00000233236, ENSG00000233255, ENSG00000233263, ENSG00000233275, ENSG00000233333, ENSG00000233367, ENSG00000233383, ENSG00000233396, ENSG00000233405, ENSG00000233473,
ENSG00000233483, ENSG00000233491, ENSG00000233509, ENSG00000233511, ENSG00000233529, ENSG00000233547, ENSG00000233590, ENSG00000233639, ENSG00000233643, ENSG00000233664, ENSG00000233672, ENSG00000233703, ENSG00000233716, ENSG00000233723, ENSG00000233747, ENSG00000233766, ENSG00000233780, ENSG00000233797, ENSG00000233805, ENSG00000233806, ENSG00000233825, ENSG00000233836, ENSG00000233854, ENSG00000233858, ENSG00000233868,
ENSG00000233871, ENSG00000233885, ENSG00000233937, ENSG00000233974, ENSG00000233975, ENSG00000234062, ENSG00000234076, ENSG00000234091, ENSG00000234142, ENSG00000234177, ENSG00000234193, ENSG00000234207, ENSG00000234233, ENSG00000234261, ENSG00000234283, ENSG00000234323, ENSG00000234336, ENSG00000234337, ENSG00000234350, ENSG00000234397, ENSG00000234476, ENSG00000234489, ENSG00000234494, ENSG00000234502, ENSG00000234509,
ENSG00000234515, ENSG00000234535, ENSG00000234567, ENSG00000234569, ENSG00000234614, ENSG00000234663, ENSG00000234678, ENSG00000234688, ENSG00000234690, ENSG00000234695, ENSG00000234784, ENSG00000234789, ENSG00000234811, ENSG00000234816, ENSG00000234927, ENSG00000234961, ENSG00000234967, ENSG00000235010, ENSG00000235013, ENSG00000235020, ENSG00000235021, ENSG00000235032, ENSG00000235035, ENSG00000235042, ENSG00000235045,
ENSG00000235051, ENSG00000235052, ENSG00000235072, ENSG00000235084, ENSG00000235108, ENSG00000235121, ENSG00000235141, ENSG00000235159, ENSG00000235189, ENSG00000235214, ENSG00000235280, ENSG00000235354, ENSG00000235371, ENSG00000235408, ENSG00000235411, ENSG00000235415, ENSG00000235420, ENSG00000235431, ENSG00000235438, ENSG00000235491, ENSG00000235493, ENSG00000235494, ENSG00000235497, ENSG00000235501, ENSG00000235513,
ENSG00000235549, ENSG00000235586, ENSG00000235617, ENSG00000235628, ENSG00000235645, ENSG00000235685, ENSG00000235689, ENSG00000235748, ENSG00000235790, ENSG00000235857, ENSG00000235910, ENSG00000235911, ENSG00000235924, ENSG00000235943, ENSG00000235944, ENSG00000235945, ENSG00000235988, ENSG00000236008, ENSG00000236021, ENSG00000236056, ENSG00000236099, ENSG00000236105, ENSG00000236107, ENSG00000236146, ENSG00000236156,
ENSG00000236164, ENSG00000236172, ENSG00000236200, ENSG00000236208, ENSG00000236244, ENSG00000236255, ENSG00000236269, ENSG00000236274, ENSG00000236307, ENSG00000236318, ENSG00000236333, ENSG00000236347, ENSG00000236352, ENSG00000236386, ENSG00000236437, ENSG00000236480, ENSG00000236505, ENSG00000236514, ENSG00000236519, ENSG00000236539, ENSG00000236542, ENSG00000236555, ENSG00000236569, ENSG00000236591, ENSG00000236616,
ENSG00000236617, ENSG00000236643, ENSG00000236658, ENSG00000236677, ENSG00000236750, ENSG00000236751, ENSG00000236790, ENSG00000236807, ENSG00000236816, ENSG00000236818, ENSG00000236848, ENSG00000236888, ENSG00000236936, ENSG00000236939, ENSG00000236953, ENSG00000237021, ENSG00000237027, ENSG00000237042, ENSG00000237054, ENSG00000237074, ENSG00000237094, ENSG00000237137, ENSG00000237138, ENSG00000237141, ENSG00000237166,
ENSG00000237170, ENSG00000237193, ENSG00000237234, ENSG00000237259, ENSG00000237265, ENSG00000237276, ENSG00000237279, ENSG00000237298, ENSG00000237301, ENSG00000237319, ENSG00000237352, ENSG00000237436, ENSG00000237453, ENSG00000237460, ENSG00000237490, ENSG00000237494, ENSG00000237499, ENSG00000237517, ENSG00000237525, ENSG00000237529, ENSG00000237606, ENSG00000237609, ENSG00000237612, ENSG00000237620, ENSG00000237669,
ENSG00000237753, ENSG00000237775, ENSG00000237797, ENSG00000237854, ENSG00000237879, ENSG00000237887, ENSG00000237892, ENSG00000237923, ENSG00000237940, ENSG00000237945, ENSG00000237947, ENSG00000237980, ENSG00000237987, ENSG00000238018, ENSG00000238042, ENSG00000238045, ENSG00000238058, ENSG00000238123, ENSG00000238141, ENSG00000238164, ENSG00000238166, ENSG00000238199, ENSG00000238221, ENSG00000238225, ENSG00000238266,
ENSG00000238287, ENSG00000238290, ENSG00000238344, ENSG00000239112, ENSG00000239280, ENSG00000239293, ENSG00000239332, ENSG00000239445, ENSG00000239523, ENSG00000239552, ENSG00000239614, ENSG00000239626, ENSG00000239828, ENSG00000239881, ENSG00000239899, ENSG00000239911, ENSG00000239926, ENSG00000239944, ENSG00000239969, ENSG00000239985, ENSG00000239995, ENSG00000240006, ENSG00000240050, ENSG00000240063, ENSG00000240163,
ENSG00000240216, ENSG00000240231, ENSG00000240328, ENSG00000240416, ENSG00000240429, ENSG00000240520, ENSG00000240524, ENSG00000240677, ENSG00000240708, ENSG00000240777, ENSG00000240790, ENSG00000240875, ENSG00000241057, ENSG00000241098, ENSG00000241101, ENSG00000241102, ENSG00000241143, ENSG00000241146, ENSG00000241228, ENSG00000241383, ENSG00000241456, ENSG00000241621, ENSG00000241690, ENSG00000241721, ENSG00000241907,
ENSG00000241913, ENSG00000241990, ENSG00000242073, ENSG00000242136, ENSG00000242147, ENSG00000242152, ENSG00000242154, ENSG00000242198, ENSG00000242242, ENSG00000242244, ENSG00000242262, ENSG00000242267, ENSG00000242308, ENSG00000242337, ENSG00000242387, ENSG00000242687, ENSG00000242736, ENSG00000242756, ENSG00000242759, ENSG00000242770, ENSG00000242791, ENSG00000242797, ENSG00000242816, ENSG00000242849, ENSG00000242850,
ENSG00000242911, ENSG00000243024, ENSG00000243193, ENSG00000243243, ENSG00000243280, ENSG00000243300, ENSG00000243349, ENSG00000243402, ENSG00000243403, ENSG00000243440, ENSG00000243491, ENSG00000243501, ENSG00000243583, ENSG00000243680, ENSG00000243802, ENSG00000243810, ENSG00000243832, ENSG00000243961, ENSG00000243993, ENSG00000244009, ENSG00000244036, ENSG00000244065, ENSG00000244153, ENSG00000244167, ENSG00000244239,
ENSG00000244255, ENSG00000244283, ENSG00000244286, ENSG00000244300, ENSG00000244479, ENSG00000244480, ENSG00000244513, ENSG00000244541, ENSG00000244560, ENSG00000244561, ENSG00000244573, ENSG00000244619, ENSG00000244649, ENSG00000244879, ENSG00000244932, ENSG00000245059, ENSG00000245112, ENSG00000245281, ENSG00000245322, ENSG00000245526, ENSG00000245552, ENSG00000245694, ENSG00000245750, ENSG00000245904, ENSG00000245910,
ENSG00000245958, ENSG00000246095, ENSG00000246250, ENSG00000246263, ENSG00000246283, ENSG00000246334, ENSG00000246560, ENSG00000246877, ENSG00000246889, ENSG00000246982, ENSG00000247199, ENSG00000247317, ENSG00000247324, ENSG00000247570, ENSG00000247699, ENSG00000247735, ENSG00000247844, ENSG00000248015, ENSG00000248050, ENSG00000248092, ENSG00000248101, ENSG00000248121, ENSG00000248122, ENSG00000248128, ENSG00000248161,
ENSG00000248227, ENSG00000248275, ENSG00000248278, ENSG00000248288, ENSG00000248334, ENSG00000248337, ENSG00000248351, ENSG00000248408, ENSG00000248444, ENSG00000248461, ENSG00000248503, ENSG00000248511, ENSG00000248515, ENSG00000248538, ENSG00000248552, ENSG00000248577, ENSG00000248587, ENSG00000248626, ENSG00000248635, ENSG00000248668, ENSG00000248711, ENSG00000248740, ENSG00000248751, ENSG00000248821, ENSG00000248846,
ENSG00000248861, ENSG00000248925, ENSG00000248993, ENSG00000248996, ENSG00000249049, ENSG00000249057, ENSG00000249069, ENSG00000249084, ENSG00000249085, ENSG00000249112, ENSG00000249116, ENSG00000249141, ENSG00000249152, ENSG00000249157, ENSG00000249207, ENSG00000249216, ENSG00000249226, ENSG00000249237, ENSG00000249240, ENSG00000249249, ENSG00000249262, ENSG00000249271, ENSG00000249312, ENSG00000249332, ENSG00000249333,
ENSG00000249345, ENSG00000249352, ENSG00000249378, ENSG00000249406, ENSG00000249421, ENSG00000249494, ENSG00000249540, ENSG00000249572, ENSG00000249590, ENSG00000249599, ENSG00000249623, ENSG00000249669, ENSG00000249673, ENSG00000249679, ENSG00000249738, ENSG00000249740, ENSG00000249743, ENSG00000249755, ENSG00000249773, ENSG00000249776, ENSG00000249819, ENSG00000249820, ENSG00000249846, ENSG00000249881, ENSG00000249898,
ENSG00000249967, ENSG00000249996, ENSG00000250038, ENSG00000250061, ENSG00000250129, ENSG00000250159, ENSG00000250222, ENSG00000250244, ENSG00000250247, ENSG00000250257, ENSG00000250264, ENSG00000250299, ENSG00000250330, ENSG00000250339, ENSG00000250344, ENSG00000250362, ENSG00000250432, ENSG00000250472, ENSG00000250496, ENSG00000250519, ENSG00000250529, ENSG00000250573, ENSG00000250592, ENSG00000250600, ENSG00000250602,
ENSG00000250620, ENSG00000250622, ENSG00000250629, ENSG00000250634, ENSG00000250644, ENSG00000250666, ENSG00000250667, ENSG00000250692, ENSG00000250705, ENSG00000250727, ENSG00000250752, ENSG00000250762, ENSG00000250770, ENSG00000250771, ENSG00000250900, ENSG00000250910, ENSG00000250914, ENSG00000250938, ENSG00000250966, ENSG00000250984, ENSG00000251003, ENSG00000251011, ENSG00000251015, ENSG00000251118, ENSG00000251131,
ENSG00000251151, ENSG00000251161, ENSG00000251164, ENSG00000251171, ENSG00000251209, ENSG00000251285, ENSG00000251291, ENSG00000251301, ENSG00000251304, ENSG00000251309, ENSG00000251311, ENSG00000251322, ENSG00000251325, ENSG00000251357, ENSG00000251366, ENSG00000251374, ENSG00000251396, ENSG00000251405, ENSG00000251437, ENSG00000251445, ENSG00000251508, ENSG00000251535, ENSG00000251537, ENSG00000251550, ENSG00000251569,
ENSG00000251583, ENSG00000251604, ENSG00000251661, ENSG00000251670, ENSG00000251675, ENSG00000251680, ENSG00000251682, ENSG00000251685, ENSG00000251802, ENSG00000251844, ENSG00000251967, ENSG00000252139, ENSG00000252192, ENSG00000252211, ENSG00000252284, ENSG00000252296, ENSG00000252408, ENSG00000252473, ENSG00000252787, ENSG00000252804, ENSG00000252850, ENSG00000252868, ENSG00000253047, ENSG00000253100, ENSG00000253111,
ENSG00000253125, ENSG00000253133, ENSG00000253172, ENSG00000253181, ENSG00000253196, ENSG00000253227, ENSG00000253232, ENSG00000253234, ENSG00000253237, ENSG00000253257, ENSG00000253258, ENSG00000253266, ENSG00000253320, ENSG00000253330, ENSG00000253341, ENSG00000253374, ENSG00000253377, ENSG00000253379, ENSG00000253390, ENSG00000253394, ENSG00000253395, ENSG00000253434, ENSG00000253445, ENSG00000253455, ENSG00000253477,
ENSG00000253512, ENSG00000253535, ENSG00000253543, ENSG00000253549, ENSG00000253552, ENSG00000253553, ENSG00000253582, ENSG00000253603, ENSG00000253618, ENSG00000253633, ENSG00000253660, ENSG00000253669, ENSG00000253677, ENSG00000253680, ENSG00000253688, ENSG00000253702, ENSG00000253720, ENSG00000253784, ENSG00000253819, ENSG00000253852, ENSG00000253879, ENSG00000253897, ENSG00000253912, ENSG00000253940, ENSG00000253959,
ENSG00000253966, ENSG00000253991, ENSG00000254010, ENSG00000254027, ENSG00000254067, ENSG00000254091, ENSG00000254099, ENSG00000254119, ENSG00000254131, ENSG00000254151, ENSG00000254170, ENSG00000254183, ENSG00000254192, ENSG00000254197, ENSG00000254233, ENSG00000254271, ENSG00000254275, ENSG00000254279, ENSG00000254286, ENSG00000254333, ENSG00000254336, ENSG00000254363, ENSG00000254453, ENSG00000254456, ENSG00000254483,
ENSG00000254536, ENSG00000254552, ENSG00000254553, ENSG00000254554, ENSG00000254591, ENSG00000254610, ENSG00000254633, ENSG00000254635, ENSG00000254638, ENSG00000254680, ENSG00000254699, ENSG00000254730, ENSG00000254732, ENSG00000254762, ENSG00000254779, ENSG00000254780, ENSG00000254789, ENSG00000254791, ENSG00000254829, ENSG00000254842, ENSG00000254851, ENSG00000254854, ENSG00000254860, ENSG00000254887, ENSG00000254892,
ENSG00000254929, ENSG00000254973, ENSG00000254974, ENSG00000254979, ENSG00000255045, ENSG00000255050, ENSG00000255054, ENSG00000255059, ENSG00000255065, ENSG00000255073, ENSG00000255104, ENSG00000255136, ENSG00000255139, ENSG00000255159, ENSG00000255166, ENSG00000255198, ENSG00000255207, ENSG00000255234, ENSG00000255236, ENSG00000255254, ENSG00000255267, ENSG00000255270, ENSG00000255292, ENSG00000255326, ENSG00000255330,
ENSG00000255339, ENSG00000255400, ENSG00000255401, ENSG00000255427, ENSG00000255432, ENSG00000255439, ENSG00000255443, ENSG00000255465, ENSG00000255469, ENSG00000255471, ENSG00000255507, ENSG00000255508, ENSG00000255513, ENSG00000255517, ENSG00000255533, ENSG00000255552, ENSG00000255563, ENSG00000255568, ENSG00000255595, ENSG00000255606, ENSG00000255641, ENSG00000255663, ENSG00000255669, ENSG00000255672, ENSG00000255679,
ENSG00000255703, ENSG00000255730, ENSG00000255763, ENSG00000255819, ENSG00000255835, ENSG00000255864, ENSG00000255872, ENSG00000255899, ENSG00000255916, ENSG00000255921, ENSG00000255958, ENSG00000255966, ENSG00000255968, ENSG00000255992, ENSG00000256004, ENSG00000256007, ENSG00000256028, ENSG00000256030, ENSG00000256035, ENSG00000256044, ENSG00000256077, ENSG00000256083, ENSG00000256098, ENSG00000256100, ENSG00000256128,
ENSG00000256148, ENSG00000256155, ENSG00000256159, ENSG00000256164, ENSG00000256176, ENSG00000256181, ENSG00000256196, ENSG00000256206, ENSG00000256276, ENSG00000256292, ENSG00000256351, ENSG00000256372, ENSG00000256377, ENSG00000256407, ENSG00000256448, ENSG00000256464, ENSG00000256500, ENSG00000256514, ENSG00000256540, ENSG00000256566, ENSG00000256591, ENSG00000256594, ENSG00000256627, ENSG00000256632, ENSG00000256637,
ENSG00000256681, ENSG00000256717, ENSG00000256721, ENSG00000256725, ENSG00000256742, ENSG00000256769, ENSG00000256825, ENSG00000256827, ENSG00000256843, ENSG00000256852, ENSG00000256861, ENSG00000256902, ENSG00000256913, ENSG00000256950, ENSG00000256966, ENSG00000256969, ENSG00000257052, ENSG00000257065, ENSG00000257129, ENSG00000257135, ENSG00000257155, ENSG00000257169, ENSG00000257198, ENSG00000257221, ENSG00000257252,
ENSG00000257292, ENSG00000257303, ENSG00000257319, ENSG00000257327, ENSG00000257345, ENSG00000257355, ENSG00000257379, ENSG00000257433, ENSG00000257488, ENSG00000257489, ENSG00000257497, ENSG00000257512, ENSG00000257514, ENSG00000257531, ENSG00000257545, ENSG00000257582, ENSG00000257624, ENSG00000257649, ENSG00000257674, ENSG00000257725, ENSG00000257730, ENSG00000257767, ENSG00000257800, ENSG00000257808, ENSG00000257818,
ENSG00000257830, ENSG00000257839, ENSG00000257847, ENSG00000257878, ENSG00000257894, ENSG00000257896, ENSG00000257912, ENSG00000257921, ENSG00000257953, ENSG00000258017, ENSG00000258048, ENSG00000258082, ENSG00000258101, ENSG00000258114, ENSG00000258130, ENSG00000258179, ENSG00000258186, ENSG00000258230, ENSG00000258244, ENSG00000258251, ENSG00000258253, ENSG00000258311, ENSG00000258325, ENSG00000258373, ENSG00000258380,
ENSG00000258384, ENSG00000258404, ENSG00000258411, ENSG00000258425, ENSG00000258427, ENSG00000258446, ENSG00000258457, ENSG00000258465, ENSG00000258503, ENSG00000258527, ENSG00000258531, ENSG00000258539, ENSG00000258563, ENSG00000258569, ENSG00000258590, ENSG00000258591, ENSG00000258620, ENSG00000258633, ENSG00000258653, ENSG00000258655, ENSG00000258657, ENSG00000258658, ENSG00000258666, ENSG00000258674, ENSG00000258677
